Organism: Mus musculus
Source: Gene Ontology annotations
Aspect: biological process
Evidence codes: IDA direct assay; IMP mutant phenotype; ISO sequence orthology

Genes annotated directly (3):
- Astl (astacin like metalloendopeptidase): involved in, IDA PMID:22472438
- Ovgp1 (oviductal glycoprotein 1): acts upstream of or within, IDA PMID:19808884; IMP PMID:19808884
- Zp3: involved in, ISO

GO term: negative regulation of binding of sperm to zona pellucida
Any process that stops, prevents or reduces the frequency, rate or extent of binding of sperm to the zona pellucida.
Identifier: GO:2000360
Parent terms: is a negative regulation of cellular process; is a negative regulation of reproductive process; is a regulation of binding of sperm to zona pellucida
Regulates: negatively regulates binding of sperm to zona pellucida
